Relations of Saccharomyces cerevisiae COG1 in curated interaction databases, through Pathway Commons

COG1 interacts with BET1 (BioGRID) [PMID 18086915]; CCR4 (BioGRID) [PMID 29158339]; COG2 (IntAct/BioGRID) [PMID 11703943, 12006647, 12011112, 15932880, 16429126, 16554755 and 2 more]; COG3 (IntAct/BioGRID) [PMID 12006647, 12011112, 15932880, 16429126, 16554755, 20972446 and 1 more]; COG4 (IntAct/BioGRID) [PMID 15932880, 16429126, 16554755, 20972446, 23603116]; COG5 (IntAct/BioGRID) [PMID 15932880, 16429126, 16554755]; COG6 (IntAct/BioGRID) [PMID 15932880, 16429126, 16554755]; COG7 (IntAct/BioGRID) [PMID 15932880, 16429126, 16554755]; COG8 (IntAct/BioGRID) [PMID 11703943, 15932880, 16429126, 16554755, 18719252, 20972446]; NRP1 (IntAct) [PMID 16429126]; SNX4 (BioGRID) [PMID 20065092].
COG1 is in a complex with COG2 (IntAct) [PMID 14681455, 16406524]; COG3 (IntAct) [PMID 14681455, 16406524]; COG4 (IntAct) [PMID 14681455, 16406524]; COG5 (IntAct) [PMID 14681455, 16406524]; COG6 (IntAct) [PMID 14681455, 16406524]; COG7 (IntAct) [PMID 14681455, 16406524]; COG8 (IntAct) [PMID 14681455, 16406524].